amyotrophic lateral sclerosis type 21
Homo sapiens, GenCC gene-disease validity submissions

Identifier: MONDO:0011632

Genes (1):
- MATR3 (matrin 3): moderate (autosomal dominant, Ambry Genetics); moderate (autosomal dominant, Genomics England PanelApp); strong (autosomal dominant, Labcorp Genetics (formerly Invitae)) PMID:24686783 PMID:25154462; strong (autosomal dominant, PanelApp Australia) PMID:19344878 PMID:24686783
